Organism: Xenopus laevis
Source: Gene Ontology annotations
Aspect: cellular component
Evidence codes: ISS sequence or structural similarity

Genes annotated directly: located in, ISS (4):
- cul3.L (cullin 3 L homeolog)
- cul3.S (cullin 3 S homeolog)
- klhl21.L (kelch like family member 21 L homeolog)
- tubg1.L (tubulin gamma 1 L homeolog)

GO term: polar microtubule
Any of the spindle microtubules that come from each pole and overlap at the spindle midzone. This interdigitating structure consisting of antiparallel microtubules is responsible for pushing the poles of the spindle apart.
Identifier: GO:0005827
Synonyms: pole-to-pole microtubule
Parent terms: is a spindle microtubule; part of spindle pole
